Bell's palsy
Homo sapiens, Alliance of Genome Resources disease annotations

A facial paralysis resulting from dysfunction in the cranial nerve VII (facial nerve).

Identifier: DOID:12506
Synonyms: acute idiopathic facial neuropathy; acute inflammatory facial neuropathy; Bell's (facial) palsy; Bell's Palsies; Bell palsies; Bell palsy
Parent terms: is a facial paralysis; is a syndrome; is a Herpesviridae Infections
Evidence codes: IEP expression pattern

Associated genes (1):
- PPIA (peptidylprolyl isomerase A): marker, IEP PMID:32149981
